Disease: Developmental delay (disorder)
Species: Homo sapiens
Database: DisGeNET, all sources
UMLS: C0424605
Class: Mental or Behavioral Dysfunction

Score 0.3 or more (37):
- NBAS (NBAS subunit of NRZ tethering complex)
- PIGQ (phosphatidylinositol glycan anchor biosynthesis class Q)
- SLC2A1 (solute carrier family 2 member 1)
- COL4A1 (collagen type IV alpha 1 chain)
- IGF1R (insulin like growth factor 1 receptor)
- SZT2 (SZT2 subunit of KICSTOR complex)
- GABRA2 (gamma-aminobutyric acid type A receptor subunit alpha2)
- GABRA5 (gamma-aminobutyric acid type A receptor subunit alpha5)
- GLRA1 (glycine receptor alpha 1)
- GNB1 (G protein subunit beta 1)
- RAC1 (Rac family small GTPase 1)
- TCF20 (transcription factor 20)
- KDM5C (lysine demethylase 5C)
- KDM1A (lysine demethylase 1A)
- ABAT (4-aminobutyrate aminotransferase)
- ACTL6A (actin like 6A)
- DDC (dopa decarboxylase)
- DIAPH1 (diaphanous related formin 1)
- STT3A (STT3 oligosaccharyltransferase complex catalytic subunit A)
- SPTBN2 (spectrin beta, non-erythrocytic 2)
- UBTF (upstream binding transcription factor)
- DEGS1 (delta 4-desaturase, sphingolipid 1)
- SLC5A6 (solute carrier family 5 member 6)
- CACNA2D2 (calcium voltage-gated channel auxiliary subunit alpha2delta 2)
- PIBF1 (progesterone immunomodulatory binding factor 1)
- AP4S1 (adaptor related protein complex 4 subunit sigma 1)
- SPART (spartin)
- TKFC (triokinase and FMN cyclase)
- TRAPPC12 (trafficking protein particle complex subunit 12)
- TRIT1 (tRNA isopentenyltransferase 1)
- VPS53 (VPS53 subunit of GARP complex)
- TAOK1 (TAO kinase 1)
- ZNF335 (zinc finger protein 335)
- PNPT1 (polyribonucleotide nucleotidyltransferase 1)
- ALKBH8 (alkB homolog 8, tRNA methyltransferase)
- TBC1D20 (TBC1 domain family member 20)
- STT3B (STT3 oligosaccharyltransferase complex catalytic subunit B)

Score 0.1 to 0.3 (26):
- MECP2 (methyl-CpG binding protein 2)
- CDKL5 (cyclin dependent kinase like 5)
- PTEN (phosphatase and tensin homolog)
- DPH1 (diphthamide biosynthesis 1)
- UBE3A (ubiquitin protein ligase E3A)
- PUF60 (poly(U) binding splicing factor 60)
- GRIN2B (glutamate ionotropic receptor NMDA type subunit 2B)
- PTPN11 (protein tyrosine phosphatase non-receptor type 11)
- EMC1 (ER membrane protein complex subunit 1)
- BBS4 (Bardet-Biedl syndrome 4)
- BRAF (B-Raf proto-oncogene, serine/threonine kinase)
- FMR1 (fragile X messenger ribonucleoprotein 1)
- HTC2 (hypertrichosis 2 (generalized, congenital))
- MT-CO3 (mitochondrially encoded cytochrome c oxidase III)
- SCN3A (sodium voltage-gated channel alpha subunit 3)
- TSHR (thyroid stimulating hormone receptor)
- NUP214 (nucleoporin 214)
- SHOC2 (SHOC2 leucine rich repeat scaffold protein)
- AP4M1 (adaptor related protein complex 4 subunit mu 1)
- NCOR1 (nuclear receptor corepressor 1)
- WDR37 (WD repeat domain 37)
- MTFMT (mitochondrial methionyl-tRNA formyltransferase)
- CEP128 (centrosomal protein 128)
- ASXL1 (ASXL transcriptional regulator 1)
- EMC1-AS1 (EMC1 antisense RNA 1)
- SNHG14 (small nucleolar RNA host gene 14)

Score below 0.1, mostly text-mined (520):
KCNJ11, NRXN1, FOXG1, YWHAE, NAA10, TRNT1, ARSD, PAFAH1B1, PLP1, SOX5, STXBP1, WDR45, NSD1, CACNA1A, DMD, DYRK1A, GABRB3, MEF2C, PAX6, TWIST1, NSD2, SH2B1, AUTS2, ANKRD11, CHD8,
ARX, NALCN, SLC13A5, ACTB, KIF1A, BDNF, BRCA2, RUNX1, CDC42, CDKN2A, CHRNA7, CTNNB1, DOCK3, DRD3, FBN2, FGFR3, FMR1, AFF2, GNAO1, HNRNPU, HRAS, IFNG, IL6, KCNQ2, LIG4,
LRP5, MAPT, NDN, NGF, PNP, PIGH, PMP22, SCN8A, SIM1, SLC16A2, SOX3, TCF4, TUBB2A, UROD, KAT6A, USP9X, SMC1A, PPM1D, SLC4A4, TUBB3, HAX1, STAG2, PNKP, GABARAP, KIF1B,
IQSEC2, EXOC6B, SATB2, MED13L, TARDBP, KAT6B, SETBP1, ZBTB20, AGO1, FOXP1, CNTN6, SIRT6, WWOX, MAGEL2, PDP1, QRICH1, TASP1, TENM3, MBD5, ARID1B, PCDH19, ZNF462, CMIP, ASXL3, SHANK3,
FOXP2, EBF3, ADSL, AKT1, ABCD1, ALDH1A3, APOE, ATRX, AVP, ADGRB3, BTD, CA2, CD28, CD38, CD44, CDKN1B, CENPE, CLCN3, CLCN7, CLTC, CNTF, COL4A6, CP, CRX, CRY2,
CSNK2B, CTBP1, CTSL, CUX1, CYP21A2, CYP27A1, DHCR7, CYB5R3, DNM1, DPYD, ARID3A, ATN1, TOR1A, EFNB1, EPHA7, EPRS1, ESRRG, EXT2, EXTL3, EYA1, FABP3, FANCD2, ACSL4, BPTF, FOXC1,
FOLH1, NR5A1, FUT4, LRRC32, GH1, GHRH, GLI3, GLRB, GLS, GMDS, GNB2, GOLGA2, GOLGA4, GP1BB, GPD2, GRID2, GRIK2, GRIK3, GRIK4, GRIN1, GRIN2A, GRIN2D, GRM7, HDAC2, NRG1,
HIVEP2, HNRNPH2, HOXA13, HOXB@, HSPA4, NDST1, IFN1@, IGF1, IL1B, IL2RA, CXCL8, INSR, ISG20, ITGB2, KCNB1, KCNC1, KCNH1, KCNJ3, KCNJ6, KCNQ1, KCNQ3, KIF11, KRT10, TACSTD2, MAG,
MAOA, MAOB, MBP, MC1R, MC4R, MEIS2, MID1, KMT2A, MLLT3, ALDH6A1, MN1, MT-CO2, MTHFR, MUC1, NBN, NDUFA1, NF1, NFIA, NHS, CNOT2, NTF3, NTRK2, OCRL, ODC1, OPCML,
OPHN1, OTC, OTX2, SERPINE1, PAK1, PARN, PAX2, PDE1C, PEPD, PIGA, PIK3CA, PIK3CB, PIK3CD, PIK3CG, PIK3R1, PIK3R2, PITX2, PMM2, SEPTIN5, POLR2A, POMC, POU3F2, PPP2CA, PPP3CA, MAP2K2,
PRL, PRPS1, PSEN1, PTCH1, PTH, PTGS2, PVALB, QARS1, RAD9A, RAF1, RALA, BRD2, RPE65, RYR2, S100A9, MSMO1, ATXN2, SCN1A, SCN7A, CCL2, CCL11, CXCL6, SDHD, SETMAR, SHOX,
SKP1, SLC1A4, SLC6A7, SNAI2, SMARCC2, SMARCD1, SMS, SON, SOX2, SOX4, SOX9, SOX12, SPARC, SPOCK1, ABCC8, TBX1, TCF12, TCOF1, NR2F1, TGFBR2, NKX2-1, TP53, TRPS1, UBE2A, SLC35A2,
UVRAG, VEGFA, TRPV1, VWF, WARS1, WNT1, XIST, ZIC1, ZNF148, MOGS, TUBA1A, USP7, ALDH5A1, SEM1, TUSC3, PDHX, KMT2D, PNPLA4, CUL4B, CASK, KLF7, TP63, ABCB11, RIPK1, TNFSF13,
BANF1, CDK5R1, ARHGEF7, EIF2B2, SGCE, HERC2, MBD2, PAPSS1, DNAJA3, CBFA2T2, SLC6A5, DLGAP2, COPS2, EFTUD2, NRXN2, EIF2AK3, ATG5, MAGED1, MAD2L1BP, RAB36, GREB1, HDAC9, KMT2B, HDAC4, KEAP1,
SV2A, MFN2, KIF14, AMMECR1, SCO2, SH2B3, ABCB6, DNM1L, EDIL3, FRY, BCAP31, GPHN, CDK2AP2, BAIAP2, SYNCRIP, STK25, ARFGEF2, POMT1, EBP, NRG3, RAI2, RAI1, KDM5B, HBS1L, TUBGCP2,
PAPOLA, SUB1, CKAP4, RPP14, CAPN10, KPTN, ADAMTS6, SUPT16H, RNF13, POGZ, KDM6B, KANK1, FBXO28, CAMTA1, PPP1R13B, DICER1, MLYCD, RHOQ, HEY2, MACF1, MMD, LEMD3, GSPT2, RAB3GAP2, NIPBL,
FBXL3, PHGDH, FBXL4, SACS, VCX, DISC1, AHDC1, HPGDS, PGAP2, DLL1, LAMTOR2, MRPS28, SETD2, SMARCAL1, NTM, CRBN, CEND1, PHF21A, ACTL6B, SF3B6, UPB1, ATP8A2, KDM3B, BCL11A, NANS,
UGT1A1, RBFOX1, PPP1R12C, AHI1, BCOR, ADPRS, THG1L, ATAD3A, CWF19L1, SLC35C1, NLRP2, PACS1, NGLY1, VPS11, ASH1L, KMT2E, ZC4H2, SMG9, DNAJC12, RETN, RARS2, SALL4, ZMIZ1, AS3MT, TBC1D24,
SLC12A5, NLN, HECW2, KIF17, LRRC4C, CIAO3, CSMD1, NBEAL1, UPF3B, PCDH15, ALG8, PRRG4, FTO, DERL1, TBL1XR1, SLC25A22, ALG9, NRSN2, PGAP1, NAA15, OPA3, SNX27, TRAPPC9, LRMDA, ZRANB3,
TRAF7, ZBED3, ELOF1, KISS1R, CAPS2, PIGO, PARP10, WDR73, UBL7, UBE3B, MARS2, CADPS2, PAXBP1, C12orf57, AZIN2, TUBGCP5, TWIST2, NLRP5, TANGO2, PPP1R21, RSS, CACUL1, DSG4, GPBAR1, CNTN4,
NKAIN2, VPS13B, AGO3, ARID2, APOBEC3F, RALGAPA1, SGMS1, ASPM, UNC80, GADL1, IRGM, ERCC6L2, RTL1, DNAAF19, IYD, MIR484, BHLHA9, MTCO2P12, H3P8, H3P10
